Organism: Caenorhabditis elegans
Source: WormEnrichr library GO Molecular Function GeneRIF
Set type: genes linked to the term through PubMed papers that mention both

Genes (23):
ain-1, ain-2, alg-1, alg-2, dcap-1, dcap-2, dcr-1, dcs-1, drh-1, hen-1, let-7, lin-28, lit-1, mir-35, nhl-2, pash-1, prg-1, pup-2, rack-1, rde-1, rde-8, sid-1, xrn-2

Set: endoribonuclease activity (GO:0004521)
